Organism: Bos taurus
Source: Gene Ontology annotations
Aspect: biological process
Evidence codes: IEA electronic annotation

Genes annotated directly (1):
- INSRR (insulin receptor related receptor): involved in, IEA

GO term: cellular response to alkaline pH
Any process that results in a change in state or activity of a cell (in terms of movement, secretion, enzyme production, gene expression, etc.) as a result of a pH stimulus with pH > 7. pH is a measure of the acidity or basicity of an aqueous solution.
Identifier: GO:0071469
Synonyms: cellular response to basic pH
Parent terms: is a response to alkaline pH; is a cellular response to pH
